# LINC02507

Organism: Homo sapiens
Source: Enrichr library lncHUB lncRNA Co-Expression
Set type: genes whose expression correlates most with the named gene across public RNA-seq samples
Resource: https://amp.pharm.mssm.edu/lnchub/

Genes (100):
- CCT8L2 (chaperonin containing TCP1 subunit 8 like 2)
- OR9Q2 (olfactory receptor family 9 subfamily Q member 2)
- OR2F2 (olfactory receptor family 2 subfamily F member 2)
- C20orf173 (chromosome 20 open reading frame 173)
- KRTAP6-3 (keratin associated protein 6-3)
- OR4K2 (olfactory receptor family 4 subfamily K member 2)
- BCL2L2-PABPN1 (BCL2L2-PABPN1 readthrough)
- OR1G1 (olfactory receptor family 1 subfamily G member 1)
- OR6Q1 (olfactory receptor family 6 subfamily Q member 1)
- OR1A2 (olfactory receptor family 1 subfamily A member 2)
- GARIN3 (golgi associated RAB2 interactor family member 3)
- EDNRA (endothelin receptor type A)
- SLC35G3 (solute carrier family 35 member G3)
- TEX54 (testis expressed 54)
- OR7A17 (olfactory receptor family 7 subfamily A member 17)
- PRAMEF18 (PRAME family member 18)
- OR10W1 (olfactory receptor family 10 subfamily W member 1)
- OR10K1 (olfactory receptor family 10 subfamily K member 1)
- OR2AT4 (olfactory receptor family 2 subfamily AT member 4)
- TAAR5 (trace amine associated receptor 5)
- DEFB116 (defensin beta 116)
- OR10J5 (olfactory receptor family 10 subfamily J member 5)
- KRTAP12-3 (keratin associated protein 12-3)
- FAM186A (family with sequence similarity 186 member A)
- MGAT4D (MGAT4 family member D)
- SUN5 (Sad1 and UNC84 domain containing 5)
- NFILZ (NFIL3 like basic leucine zipper)
- GOLGA8F (golgin A8 family member F)
- OR6S1 (olfactory receptor family 6 subfamily S member 1)
- OR2G3 (olfactory receptor family 2 subfamily G member 3)
- DUSP21 (dual specificity phosphatase 21)
- NPIPA9 (nuclear pore complex interacting protein family member A9)
- OR5BS1 (olfactory receptor family 5 subfamily BS member 1)
- NPIPA7 (nuclear pore complex interacting protein family member A7)
- SLC19A4P (solute carrier family 19 member 4, pseudogene)
- OR2T34 (olfactory receptor family 2 subfamily T member 34)
- GOLGA6C (golgin A6 family member C)
- SLC35G5 (solute carrier family 35 member G5)
- OR4D5 (olfactory receptor family 4 subfamily D member 5)
- OR8K1 (olfactory receptor family 8 subfamily K member 1)
- TERB1 (telomere repeat binding bouquet formation protein 1)
- OR5C1 (olfactory receptor family 5 subfamily C member 1)
- EXD1 (exonuclease 3'-5' domain containing 1)
- NPIPA8 (nuclear pore complex interacting protein family member A8)
- PDLIM7 (PDZ and LIM domain 7)
- PROP1 (PROP paired-like homeobox 1)
- ZIM3 (zinc finger imprinted 3)
- CBLL2 (Cbl proto-oncogene like 2)
- OR2S2 (olfactory receptor family 2 subfamily S member 2)
- ADAM30 (ADAM metallopeptidase domain 30)
- TMEM225 (transmembrane protein 225)
- FAM221B (family with sequence similarity 221 member B)
- OR4D11 (olfactory receptor family 4 subfamily D member 11)
- OR4D9 (olfactory receptor family 4 subfamily D member 9)
- OR4C12 (olfactory receptor family 4 subfamily C member 12)
- OR12D3 (olfactory receptor family 12 subfamily D member 3)
- OR2Z1 (olfactory receptor family 2 subfamily Z member 1)
- CYLC2 (cylicin 2)
- SMIM36 (small integral membrane protein 36)
- OR1K1 (olfactory receptor family 1 subfamily K member 1)
- OR6Y1 (olfactory receptor family 6 subfamily Y member 1)
- OR2T27 (olfactory receptor family 2 subfamily T member 27)
- KRTAP23-1 (keratin associated protein 23-1)
- MC4R (melanocortin 4 receptor)
- SLC35G4 (solute carrier family 35 member G4)
- GLT6D1 (glycosyltransferase 6 domain containing 1)
- SLC36A3 (solute carrier family 36 member 3)
- OR10G3 (olfactory receptor family 10 subfamily G member 3)
- OR10P1 (olfactory receptor family 10 subfamily P member 1)
- OR51I2 (olfactory receptor family 51 subfamily I member 2)
- OR51V1 (olfactory receptor family 51 subfamily V member 1)
- OR4C5 (olfactory receptor family 4 subfamily C member 5)
- SPATA3 (spermatogenesis associated 3)
- OR9Q1 (olfactory receptor family 9 subfamily Q member 1)
- INAFM1 (InaF motif containing 1)
- TRIM75 (tripartite motif containing 75)
- DAOA (D-amino acid oxidase activator)
- TMPRSS12 (transmembrane serine protease 12)
- GSTT4 (glutathione S-transferase theta 4)
- ANKRD30BL (ankyrin repeat domain 30B like)
- OR2T3 (olfactory receptor family 2 subfamily T member 3)
- OR5W2 (olfactory receptor family 5 subfamily W member 2)
- OR6C65 (olfactory receptor family 6 subfamily C member 65)
- KIF2B (kinesin family member 2B)
- OR10K2 (olfactory receptor family 10 subfamily K member 2)
- CATSPER4 (cation channel sperm associated 4)
- GOT1L1 (glutamic-oxaloacetic transaminase 1 like 1)
- OR2T7 (olfactory receptor family 2 subfamily T member 7 (gene/pseudogene))
- OR1N2 (olfactory receptor family 1 subfamily N member 2)
- OR2B11 (olfactory receptor family 2 subfamily B member 11)
- C20orf203 (chromosome 20 open reading frame 203)
- HIC1 (HIC ZBTB transcriptional repressor 1)
- OR2B3 (olfactory receptor family 2 subfamily B member 3)
- GOLGA8G (golgin A8 family member G)
- OR1A1 (olfactory receptor family 1 subfamily A member 1)
- OR2M7 (olfactory receptor family 2 subfamily M member 7)
- ZCCHC13 (zinc finger CCHC-type containing 13)
- OR52B2 (olfactory receptor family 52 subfamily B member 2)
- SPMAP1 (sperm microtubule associated protein 1)
- OR5AP2 (olfactory receptor family 5 subfamily AP member 2)
